# Immune Cell Undefined Human

Organism: Homo sapiens
Source: Enrichr library CellMarker 2024
Set type: marker genes of a cell type
Resource: http://bio-bigdata.hrbmu.edu.cn/CellMarker/

Genes (26):
- CD2 (CD2 molecule)
- CD28 (CD28 molecule)
- CD37 (CD37 molecule)
- CD4 (CD4 molecule)
- CD48 (CD48 molecule)
- CD5 (CD5 molecule)
- CD52 (CD52 molecule)
- CD53 (CD53 molecule)
- CD6 (CD6 molecule)
- CD69 (CD69 molecule)
- CD7 (CD7 molecule)
- CD86 (CD86 molecule)
- CD96 (CD96 molecule)
- FCER1G (Fc epsilon receptor Ig)
- FCGR2A (Fc gamma receptor IIa)
- ICAM3 (intercellular adhesion molecule 3)
- ITGB2 (integrin subunit beta 2)
- LAIR1 (leukocyte associated immunoglobulin like receptor 1)
- LY9 (lymphocyte antigen 9)
- MYO1G (myosin IG)
- PPP1R9B (protein phosphatase 1 regulatory subunit 9B)
- PTPRC (protein tyrosine phosphatase receptor type C)
- SIGLEC5 (sialic acid binding Ig like lectin 5)
- SIRPG (signal regulatory protein gamma)
- SLAMF6 (SLAM family member 6)
- SLAMF7 (SLAM family member 7)
